Disease: Raynaud disease
Species: Homo sapiens
Database: Rat Genome Database disease ontology annotations
Description: A peripheral vascular disease that is characterized by bilateral Raynaud phenomenon, the abrupt onset of digital paleness or cyanosis in response to cold exposure or stress.
Identifier: DOID:10300
Synonyms: hereditary cold fingers; Raynaud's disease; Raynaud's syndrome; Raynaud phenomenon; Raynauds disease
Parent terms: is a peripheral vascular disease
Child terms with annotated genes: CREST syndrome (2); Reynolds Syndrome (1); Hereditary Angiopathy with Nephropathy, Aneurysms, and Muscle Cramps (1)
Evidence codes: EXP inferred from experiment; IAGP association of genotype and phenotype; IDA direct assay; IEP expression pattern

Genes annotated directly (10):
- CAT (catalase): treatment, IEP PMID:17401513
- COL4A1 (collagen type IV alpha 1 chain): IAGP from ClinVar PMID:25741868
- CTSS (cathepsin S): IEP PMID:32515028
- GSTM1 (glutathione S-transferase mu 1): EXP from CTD PMID:16977343
- GSTT1 (glutathione S-transferase theta 1): EXP from CTD PMID:16977343
- HNRNPK (heterogeneous nuclear ribonucleoprotein K): IDA PMID:25172934
- IFNA2 (interferon alpha 2): EXP from CTD PMID:12620292
- PARN (poly(A)-specific ribonuclease): IAGP from ClinVar PMID:17576681
- RNASEH2A (ribonuclease H2 subunit A): IAGP from ClinVar PMID:17846997
- ZNF292 (zinc finger protein 292): IAGP from ClinVar

Further genes annotated to more specific terms (3):
FBN1, CENPC, LBR
